Organism: Mus musculus
Source: Gene Ontology annotations
Aspect: biological process
Evidence codes: IBA biological aspect of ancestor; IDA direct assay; IEA electronic annotation; ISO sequence orthology; ISS sequence or structural similarity

Genes annotated directly (12):
- Timm22: involved in, IEA; ISS; IBA; ISO
- Agk (acylglycerol kinase): involved in, ISS; IEA; ISO
- Timm13: involved in, IBA; IEA; ISO
- Timm10: involved in, IDA PMID:14726512; IBA; IEA; ISO
- Romo1 (reactive oxygen species modulator 1): involved in, IBA; IEA; ISO
- Tomm70a (translocase of outer mitochondrial membrane 70A): involved in, IBA
- Timm10b: involved in, IEA; ISO
- Trmt10b (tRNA methyltransferase 10B): involved in, ISO
- Timm29: involved in, ISS; IBA; IEA; ISO
- Timm8a1: involved in, IEA; ISO
- Timm9: involved in, IDA PMID:14726512; IEA; ISO
- Ndufa13 (NADH:ubiquinone oxidoreductase subunit A13): involved in, IEA; ISO

GO term: protein insertion into mitochondrial inner membrane
The processes mediating the insertion of proteins into the mitochondrial inner membrane. Mitochondrial inner membrane proteins can get inserted from the cytosol, by crossing the outer membrane and being guided by an inner membrane translocase complex into their final destination in the inner membrane. Some proteins present in the intermembrane space can get inserted into the inner mitochondrial membrane. Finally, some proteins are inserted into the inner membrane from the matrix side of the membrane.
Identifier: GO:0045039
Synonyms: mitochondrial inner membrane protein import; protein import into mitochondrial inner membrane; protein transport into mitochondrial inner membrane
Parent terms: is a inner mitochondrial membrane organization; is a mitochondrial protein import pathway
